Organism: Xenopus tropicalis
Source: Gene Ontology annotations
Aspect: cellular component
Evidence codes: IBA biological aspect of ancestor

Genes annotated directly (1):
- xpc (xeroderma pigmentosum, complementation group C): part of, IBA

GO term: XPC complex
A nucleotide-excision repair complex that is involved in damage sensing during global genome nucleotide excision repair (GG-NER). It is part of the pre-incision (or initial recognition) complex bound to sites of DNA damage. In human, it is composed of XPC, RAD23B and CETN2.
Identifier: GO:0071942
Parent terms: is a nucleotide-excision repair complex
